# extracellular negative regulation of signal transduction

Organism: Macaca mulatta
Source: Gene Ontology annotations
Aspect: biological process
Evidence codes: IEA electronic annotation

Any negative regulation of signal transduction that takes place in extracellular region.

Genes annotated directly (1):
- ZNF653 (zinc finger protein 653): involved in, IEA

Identifier: GO:1900116
Synonyms: down regulation of signal transduction in extracellular region; down-regulation of signal transduction in extracellular region; downregulation of signal transduction in extracellular region; negative regulation of signaling pathway in extracellular region; negative regulation of signalling pathway in extracellular region
Parent terms: is a negative regulation of signal transduction; is a extracellular regulation of signal transduction
